Porcine Postweaning Multisystemic Wasting Syndrome
Rattus norvegicus, Rat Genome Database disease ontology annotations

A worldwide emerging disease of weaned piglets first recognized in swine herds in western Canada in 1997. This syndrome is characterized by progressive weight loss, rapid (tachypnea) and difficult (dyspnea) breathing, and yellowing of skin. PMWS is caused by PORCINE CIRCOVIRUS infection, specifically type 2 or PCV-2.

Identifier: DOID:9002827
Synonyms: postweaning multisystemic wasting syndrome
Parent terms: is a syndrome; is a Swine Diseases; is a Circoviridae Infections
Evidence codes: ISO sequence orthology

Genes annotated directly (1):
- Irak3 (interleukin-1 receptor-associated kinase 3): ISO PMID:26022073
